# rRNA methyltransferase activity

Organism: Homo sapiens
Source: Harmonizome dataset GO Molecular Function Annotations 2025
Set type: molecular function
Association: gene-molecular function associations from curated gene annotations
Measurement: association by literature curation

Catalysis of the transfer of a methyl group from S-adenosyl-L-methionine to a nucleoside residue in an rRNA molecule. (Gene Ontology, GO_0008649)

Genes (8):
BUD23 EMG1 FBL FBLL1 FTSJ3 MRM1 NSUN4 TRMT61B

Link: http://amigo.geneontology.org/amigo/term/GO:0008649
